SGTA (Homo sapiens): relations recorded in curated interaction databases

SGTA interacts with AAGAB (IntAct) [PMID 28877994]; AAK1 (IntAct) [PMID 28877994]; AASDHPPT (IntAct/BioGRID) [PMID 22863883, 28877994]; ABLIM1 (IntAct) [PMID 28877994]; ACAA1 (IntAct) [PMID 28877994]; ACAA2 (BioGRID) [PMID 22863883]; ACAT1 (IntAct) [PMID 28877994]; ACBD5 (BioGRID) [PMID 34079125]; ACLY (IntAct) [PMID 28877994]; ACTB (BioGRID) [PMID 33961781]; ACTC1 (IntAct) [PMID 28877994]; ACTG1 (IntAct) [PMID 28877994]; ACTL8 (IntAct) [PMID 28877994]; ACTN1 (IntAct) [PMID 28877994]; ACTN4 (IntAct/BioGRID) [PMID 28877994, 35831314]; ACTR1A (IntAct) [PMID 28877994]; ACTR2 (IntAct) [PMID 28877994]; ACTR3 (IntAct) [PMID 28877994]; ADA (IntAct) [PMID 28877994]; ADAM21 (IntAct/BioGRID) [PMID 32296183]; ADD1 (IntAct) [PMID 28877994]; ADD3 (IntAct) [PMID 28877994]; ADIPOQ (IntAct/BioGRID) [PMID 25416956, 25910212, 31515488, 32296183]; ADRM1 (IntAct/BioGRID) [PMID 27827410, 28877994]; ADSS2 (BioGRID) [PMID 22939629].
SGTA interacts with AGO2 (IntAct) [PMID 28877994]; AGR2 (IntAct/BioGRID) [PMID 32296183]; AGR3 (IntAct/BioGRID) [PMID 25416956, 32296183]; AHCY (IntAct) [PMID 28877994]; AHCYL1 (BioGRID) [PMID 22939629]; AHNAK (IntAct) [PMID 28877994]; AHSA1 (IntAct) [PMID 28877994]; AIMP1 (IntAct) [PMID 28877994]; AIMP2 (IntAct) [PMID 28877994]; ALDOA (IntAct) [PMID 28877994]; ALPG (IntAct) [PMID 28877994]; ALPI (IntAct) [PMID 28877994]; ANXA2 (IntAct) [PMID 28877994]; ANXA7 (IntAct) [PMID 28877994]; AOC3 (IntAct/BioGRID) [PMID 32296183]; AP1B1 (IntAct) [PMID 28877994]; AP1G1 (IntAct) [PMID 28877994]; AP1M1 (IntAct) [PMID 28877994]; AP1M2 (IntAct) [PMID 28877994]; AP2A1 (IntAct) [PMID 28877994]; AP2A2 (IntAct) [PMID 28877994]; AP2B1 (IntAct) [PMID 28877994]; AP2M1 (IntAct) [PMID 28877994]; APOBEC3F (IntAct) [PMID 28877994]; APOE (IntAct) [PMID 28877994].
SGTA interacts with ARFGAP1 (IntAct) [PMID 28877994]; ARPC1A (IntAct) [PMID 28877994]; ARPC1B (IntAct) [PMID 28877994]; ARPC2 (IntAct) [PMID 28877994]; ARPC3 (BioGRID) [PMID 35271311]; ASH2L (IntAct) [PMID 28877994]; ATP1A1 (IntAct) [PMID 28877994]; ATP1B3 (IntAct) [PMID 28877994]; ATP6AP1 (IntAct) [PMID 28877994]; ATP6V0A1 (IntAct) [PMID 28877994]; ATP6V0D1 (IntAct) [PMID 28877994]; ATP6V1A (IntAct) [PMID 28877994]; ATP6V1C1 (IntAct) [PMID 28877994]; ATXN2L (IntAct) [PMID 28877994]; AURKA (IntAct) [PMID 28877994]; AXL (BioGRID) [PMID 35543156]; BAG2 (IntAct/BioGRID) [PMID 25036637]; BAG5 (IntAct) [PMID 28877994]; BAG6 (BIND/IntAct/BioGRID/HPRD) [PMID 14667819, 16777091, 23246001, 23533635, 24424410, 25036637 and 6 more]; BAP1 (BioGRID) [PMID 35446349]; BASP1 (IntAct) [PMID 28877994]; BCL2L12 (BioGRID) [PMID 21988832]; BIN1 (IntAct) [PMID 28877994]; BMP2K (IntAct) [PMID 28877994]; BOD1L1 (IntAct) [PMID 28877994].
SGTA interacts with BST2 (IntAct) [PMID 28877994]; BTC (IntAct/BioGRID) [PMID 25910212, 32296183]; BTF3 (BioGRID) [PMID 35271311]; BUB3 (IntAct) [PMID 28877994]; BZW1 (IntAct) [PMID 28877994]; C10orf88 (IntAct) [PMID 28877994]; C1QA (BioGRID) [PMID 21988832]; C1QBP (IntAct) [PMID 28877994]; C1QL4 (IntAct/BioGRID) [PMID 32296183]; C1QTNF1 (IntAct/BioGRID/HPRD) [PMID 16189514, 25416956]; C1QTNF5 (IntAct/BioGRID) [PMID 32296183]; C1QTNF6 (IntAct/BioGRID) [PMID 21516116, 25416956, 32296183]; C1orf198 (IntAct) [PMID 28877994]; C1orf35 (IntAct) [PMID 28877994]; C3orf52 (IntAct/BioGRID) [PMID 25416956, 32296183]; C5orf46 (IntAct/BioGRID) [PMID 32296183]; CADM1 (IntAct) [PMID 28877994]; CALCOCO1 (IntAct) [PMID 28877994]; CALCOCO2 (IntAct) [PMID 28877994]; CALD1 (IntAct) [PMID 28877994]; CALM1 (BioGRID) [PMID 35543156]; CALM2 (BioGRID) [PMID 35543156]; CALM3 (BioGRID) [PMID 35543156]; CALR (IntAct) [PMID 28877994]; CAPRIN1 (IntAct) [PMID 28877994].
SGTA interacts with CAPZA1 (IntAct/BioGRID) [PMID 22863883, 28877994]; CAPZA2 (IntAct/BioGRID) [PMID 22863883, 28877994]; CASK (IntAct) [PMID 28877994]; CBL (IntAct) [PMID 25036637]; CCAR2 (IntAct) [PMID 28877994]; CCND2 (BioGRID) [PMID 27371349]; CCNY (IntAct) [PMID 28877994]; CCT3 (IntAct) [PMID 28877994]; CCT5 (IntAct) [PMID 28877994]; CCT6A (IntAct) [PMID 28877994]; CCT8 (IntAct) [PMID 28877994]; CD274 (BioGRID) [PMID 32941674]; CD2AP (IntAct) [PMID 28877994]; CD2BP2 (BioGRID) [PMID 22939629]; CD55 (IntAct) [PMID 28877994]; CD79B (IntAct/BioGRID) [PMID 25416956, 25910212]; CD99 (BioGRID) [PMID 21988832]; CD99L2 (IntAct/BioGRID) [PMID 26871637, 32296183]; CDCA3 (IntAct) [PMID 28877994]; CDH1 (IntAct) [PMID 28877994]; CDH15 (IntAct/BioGRID) [PMID 25416956, 32296183]; CDSN (BioGRID) [PMID 32296183]; CEBPA (IntAct) [PMID 28877994]; CFL1 (IntAct) [PMID 28877994]; CFTR (IntAct) [PMID 36012204].
SGTA interacts with CGN (IntAct) [PMID 28877994]; CHMP4B (IntAct) [PMID 28877994]; CHORDC1 (IntAct) [PMID 28877994]; CHRNG (IntAct/BioGRID) [PMID 32296183]; CIAO1 (IntAct) [PMID 28877994]; CIAPIN1 (IntAct) [PMID 28877994]; CKAP4 (IntAct) [PMID 28877994]; CKB (IntAct) [PMID 28877994]; CLCN2 (IntAct) [PMID 25036637]; CLDND1 (IntAct) [PMID 28877994]; CLINT1 (IntAct) [PMID 28877994]; CLNS1A (IntAct) [PMID 28877994]; CLTA (IntAct) [PMID 28877994]; CLTB (IntAct) [PMID 28877994]; CLTC (IntAct) [PMID 28877994]; CLU (IntAct) [PMID 28877994]; CMAS (IntAct) [PMID 28877994]; CNN2 (IntAct) [PMID 28877994]; CNN3 (IntAct) [PMID 28877994]; CNP (IntAct) [PMID 28877994]; CNTN4 (IntAct) [PMID 28877994]; COBL (IntAct) [PMID 28877994]; COBLL1 (IntAct) [PMID 28877994]; COL1A2 (IntAct/BioGRID) [PMID 25416956, 26871637, 32296183]; COL8A2 (BioGRID) [PMID 25416956].
SGTA interacts with COPG1 (IntAct) [PMID 28877994]; COPS3 (IntAct) [PMID 28877994]; COPS4 (IntAct) [PMID 28877994]; CORO1B (IntAct) [PMID 28877994]; CORO1C (IntAct) [PMID 28877994]; CPLX1 (BioGRID) [PMID 22939629]; CPNE1 (IntAct) [PMID 28877994]; CPSF3 (IntAct) [PMID 28877994]; CRACD (IntAct) [PMID 28877994]; CREB3L3 (IntAct/BioGRID) [PMID 32296183]; CRKL (IntAct) [PMID 28877994]; CSF1 (IntAct/BioGRID) [PMID 25416956, 32296183]; CSNK1A1 (IntAct) [PMID 28877994]; CSNK1D (IntAct) [PMID 28877994]; CSNK1G3 (IntAct) [PMID 28877994]; CSNK2A1 (IntAct) [PMID 28877994]; CST1 (IntAct/BioGRID) [PMID 25416956]; CTAG1A (IntAct/BioGRID) [PMID 32296183]; CTAG1B (IntAct/BioGRID) [PMID 32296183]; CTBP2 (BioGRID) [PMID 22863883]; CTCFL (IntAct) [PMID 25036637]; CTH (BioGRID) [PMID 26344197]; CTNNA1 (IntAct) [PMID 28877994]; CTNNB1 (IntAct) [PMID 28877994]; CTNND1 (IntAct) [PMID 28877994].
SGTA interacts with CTSA (BioGRID) [PMID 35543156]; CTSL (IntAct/BioGRID) [PMID 25416956]; CTTN (IntAct) [PMID 28877994]; CUL1 (BioGRID) [PMID 26344197]; CXADR (IntAct) [PMID 28877994]; CXCL8 (BioGRID) [PMID 21988832]; CXXC1 (IntAct) [PMID 28877994]; CYB5R1 (IntAct/BioGRID) [PMID 32296183]; DAB2 (IntAct) [PMID 28877994]; DBN1 (IntAct) [PMID 28877994]; DCAF7 (IntAct) [PMID 28877994]; DCP1A (IntAct) [PMID 28877994]; DCP1B (IntAct) [PMID 28877994]; DCUN1D3 (IntAct) [PMID 28877994]; DDX1 (IntAct) [PMID 28877994]; DDX17 (IntAct) [PMID 28877994]; DDX20 (IntAct) [PMID 28877994]; DDX21 (IntAct) [PMID 28877994]; DDX3X (IntAct) [PMID 28877994]; DDX41 (IntAct) [PMID 28877994]; DDX42 (IntAct) [PMID 28877994]; DDX5 (IntAct) [PMID 28877994]; DDX6 (IntAct) [PMID 28877994]; DEFB131A (IntAct/BioGRID) [PMID 32296183]; DENND1A (IntAct) [PMID 28877994].
SGTA interacts with DHCR7 (IntAct) [PMID 28877994]; DHPS (IntAct) [PMID 28877994]; DHX15 (IntAct) [PMID 28877994]; DICER1 (IntAct) [PMID 28877994]; DKK3 (IntAct/BioGRID) [PMID 32296183]; DLG1 (IntAct) [PMID 28877994]; DLST (IntAct) [PMID 28877994]; DMKN (IntAct/BioGRID) [PMID 32296183]; DNAJA1 (IntAct) [PMID 28877994]; DNAJA2 (IntAct) [PMID 28877994]; DNAJA3 (IntAct) [PMID 28877994]; DNAJB1 (IntAct) [PMID 28877994]; DNAJB11 (IntAct) [PMID 28877994]; DNAJB12 (IntAct/BioGRID) [PMID 25036637, 28877994]; DNAJB14 (BioGRID) [PMID 33957083]; DNAJB2 (IntAct) [PMID 28877994]; DNAJC18 (BioGRID) [PMID 33957083]; DNAJC5 (BioGRID) [PMID 33957083]; DNMBP (IntAct) [PMID 28877994]; DPP3 (BioGRID) [PMID 22863883]; DPP4 (IntAct) [PMID 28877994]; DRG1 (IntAct) [PMID 28877994]; DSG2 (IntAct) [PMID 28877994]; DSP (IntAct) [PMID 28877994]; DSTN (BioGRID) [PMID 22939629].
SGTA interacts with EDA2R (IntAct/BioGRID) [PMID 32296183]; EDAR (IntAct/BioGRID) [PMID 32296183]; EDC3 (IntAct) [PMID 28877994]; EDC4 (IntAct) [PMID 28877994]; EDEM1 (BioGRID) [PMID 32423001]; EEF1A1 (IntAct) [PMID 28877994]; EEF1D (IntAct) [PMID 28877994]; EEF1G (IntAct) [PMID 28877994]; EEF2 (IntAct) [PMID 28877994]; EFEMP1 (IntAct/BioGRID/HPRD) [PMID 16189514, 21516116, 25416956, 25910212, 26871637, 31515488 and 1 more]; EFEMP2 (IntAct/BioGRID/HPRD) [PMID 16189514, 25416956, 32296183]; EHD1 (IntAct) [PMID 28877994]; EIF2S1 (IntAct) [PMID 28877994]; EIF3A (IntAct) [PMID 28877994]; EIF3B (IntAct) [PMID 28877994]; EIF3D (IntAct) [PMID 28877994]; EIF3G (IntAct) [PMID 28877994]; EIF3H (IntAct) [PMID 28877994]; EIF3I (IntAct) [PMID 28877994]; EIF3J (IntAct) [PMID 28877994]; EIF3M (IntAct) [PMID 28877994]; EIF4A1 (IntAct) [PMID 28877994]; EIF4A3 (IntAct) [PMID 28877994]; EIF4B (IntAct) [PMID 28877994]; EIF4ENIF1 (IntAct) [PMID 28877994].
SGTA interacts with ELAVL1 (IntAct) [PMID 28877994]; EMD (IntAct) [PMID 28877994]; EML4 (IntAct) [PMID 28877994]; EMP2 (IntAct) [PMID 28877994]; EPB41L1 (IntAct) [PMID 28877994]; EPB41L2 (IntAct) [PMID 28877994]; EPB41L5 (IntAct) [PMID 28877994]; EPCAM (IntAct) [PMID 28877994]; EPN1 (IntAct) [PMID 28877994]; EPN3 (IntAct) [PMID 28877994]; EPRS1 (IntAct) [PMID 28877994]; EPS15 (IntAct) [PMID 28877994]; EPS15L1 (IntAct) [PMID 28877994]; EPS8L2 (IntAct) [PMID 28877994]; EPSTI1 (IntAct) [PMID 28877994]; ERAL1 (IntAct) [PMID 28877994]; ERLIN1 (IntAct) [PMID 28877994]; ERLIN2 (IntAct) [PMID 28877994]; ERP27 (IntAct/BioGRID) [PMID 25416956, 31515488, 32296183]; ERP29 (IntAct/BioGRID) [PMID 32296183]; ERP44 (IntAct) [PMID 28877994]; ETNK1 (IntAct/BioGRID) [PMID 32296183]; EVA1B (IntAct/BioGRID) [PMID 25416956, 32296183]; EXOSC7 (IntAct) [PMID 28877994]; EXOSC8 (IntAct) [PMID 28877994].
SGTA interacts with EZR (IntAct) [PMID 28877994]; F11R (IntAct/BioGRID/HPRD) [PMID 16189514, 21516116, 25416956, 32296183]; FAM221A (IntAct) [PMID 28877994]; FARP1 (IntAct) [PMID 28877994]; FASN (IntAct) [PMID 28877994]; FBXO22 (IntAct) [PMID 28877994]; FCHO2 (IntAct) [PMID 28877994]; FDFT1 (IntAct) [PMID 28877994]; FERD3L (IntAct/BioGRID) [PMID 25416956, 32296183]; FGF21 (IntAct/BioGRID) [PMID 32296183]; FH (IntAct) [PMID 28877994]; FIP1L1 (BioGRID) [PMID 25416956]; FKBP7 (IntAct/BioGRID) [PMID 25416956, 32296183]; FLII (IntAct) [PMID 28877994]; FLNA (IntAct) [PMID 28877994]; FLOT1 (IntAct) [PMID 28877994]; FLOT2 (IntAct) [PMID 28877994]; FMNL2 (IntAct) [PMID 28877994]; FMR1 (IntAct) [PMID 28877994]; FN3K (IntAct) [PMID 28877994]; FOLR1 (IntAct) [PMID 28877994]; FSTL1 (IntAct/BioGRID) [PMID 32296183]; FTSJ1 (IntAct) [PMID 17353931]; FUS (IntAct) [PMID 28877994]; FXR1 (IntAct) [PMID 28877994].
SGTA interacts with FXYD2 (IntAct/BioGRID) [PMID 32296183]; FXYD7 (IntAct/BioGRID) [PMID 25416956, 32296183]; FZD7 (IntAct/BioGRID) [PMID 32296183]; FZR1 (BioGRID) [PMID 33306668]; G3BP1 (IntAct) [PMID 28877994]; G3BP2 (IntAct) [PMID 28877994]; GABARAPL2 (BioGRID) [PMID 21988832]; GAK (IntAct) [PMID 28877994]; GAL (IntAct/BioGRID) [PMID 25416956, 32296183]; GALP (IntAct/BioGRID) [PMID 32296183]; GANAB (IntAct) [PMID 28877994]; GAPDH (IntAct) [PMID 28877994]; GDI1 (BioGRID) [PMID 22863883]; GDI2 (IntAct/BioGRID) [PMID 28877994, 35271311]; GEMIN2 (IntAct) [PMID 28877994]; GEMIN4 (IntAct) [PMID 28877994]; GEMIN5 (IntAct) [PMID 28877994]; GEMIN8 (IntAct) [PMID 28877994]; GET3 (IntAct/BioGRID) [PMID 25036637]; GET4 (IntAct/BioGRID) [PMID 25036637, 26186194, 34887561, 35543156]; GGH (IntAct/BioGRID) [PMID 22863883, 28877994]; GHR (BioGRID/HPRD) [PMID 12735788]; GIP (IntAct/BioGRID) [PMID 25416956, 32296183]; GIPC1 (IntAct) [PMID 28877994]; GJA1 (IntAct) [PMID 28877994].
SGTA interacts with GLDC (IntAct) [PMID 28877994]; GLG1 (IntAct) [PMID 28877994]; GLRX3 (IntAct) [PMID 28877994]; GNA11 (IntAct) [PMID 28877994]; GNA13 (IntAct) [PMID 28877994]; GNAI2 (IntAct) [PMID 28877994]; GNAI3 (IntAct) [PMID 28877994]; GNAQ (IntAct) [PMID 28877994]; GNAS (IntAct) [PMID 28877994]; GNB1 (IntAct) [PMID 28877994]; GNB2 (IntAct) [PMID 28877994]; GNPDA1 (IntAct) [PMID 28877994]; GPC1 (IntAct) [PMID 28877994]; GPC3 (IntAct) [PMID 28877994]; GPRC5A (IntAct) [PMID 28877994]; GPRC5C (IntAct) [PMID 28877994]; GPX7 (IntAct/BioGRID/HPRD) [PMID 16189514, 32296183]; GRN (IntAct/BioGRID) [PMID 25416956, 25910212, 31515488]; GSN (IntAct) [PMID 28877994]; GTF2I (IntAct) [PMID 28877994]; GTF3C5 (IntAct) [PMID 25036637]; GUCA2A (IntAct/BioGRID) [PMID 32296183]; GULP1 (IntAct) [PMID 28877994]; GYPA (IntAct/BioGRID) [PMID 25416956, 25910212, 32296183]; H1-2 (IntAct) [PMID 28877994].
SGTA interacts with H1-5 (IntAct) [PMID 28877994]; HADHA (IntAct) [PMID 28877994]; HADHB (IntAct) [PMID 28877994]; HCFC1 (IntAct/BioGRID) [PMID 28877994, 35543156]; HDLBP (IntAct) [PMID 28877994]; HELZ (IntAct) [PMID 28877994]; HIP1 (IntAct) [PMID 28877994]; HK1 (BioGRID) [PMID 22863883]; HLA-A (IntAct) [PMID 28877994]; HLA-B (IntAct) [PMID 17353931]; HNRNPA0 (IntAct) [PMID 28877994]; HNRNPA1 (IntAct) [PMID 28877994]; HNRNPA2B1 (IntAct) [PMID 28877994]; HNRNPA3 (IntAct) [PMID 28877994]; HNRNPAB (IntAct) [PMID 28877994]; HNRNPC (IntAct) [PMID 28877994]; HNRNPD (IntAct) [PMID 28877994]; HNRNPDL (IntAct) [PMID 28877994]; HNRNPF (IntAct) [PMID 28877994]; HNRNPH3 (IntAct) [PMID 28877994]; HNRNPK (IntAct) [PMID 28877994]; HNRNPL (IntAct/BioGRID) [PMID 28611215, 28877994]; HNRNPM (IntAct) [PMID 28877994]; HSD17B4 (IntAct) [PMID 28877994]; HSDL2 (IntAct) [PMID 28877994].
SGTA interacts with HSP90AA1 (IntAct/BioGRID) [PMID 12482202, 24753260, 28877994]; HSP90AB1 (IntAct/BioGRID) [PMID 21988832, 28877994]; HSP90B1 (IntAct) [PMID 28877994]; HSPA13 (IntAct/BioGRID) [PMID 21516116, 25416956, 32296183]; HSPA1A (IntAct/BioGRID) [PMID 28877994, 35543156]; HSPA1B (IntAct/BioGRID) [PMID 28877994, 35543156]; HSPA4 (BioGRID) [PMID 12482202, 16777091, 24753260]; HSPA4L (IntAct/BioGRID) [PMID 25036637, 35543156]; HSPA5 (IntAct) [PMID 28877994]; HSPA7 (BioGRID) [PMID 35543156]; HSPA8 (IntAct/BioGRID) [PMID 10567422, 16777091, 21988832, 23246001, 28877994, 32687490 and 2 more]; HSPA9 (IntAct) [PMID 28877994]; HSPBP1 (IntAct) [PMID 28877994]; HSPD1 (IntAct) [PMID 28877994]; HSPH1 (IntAct) [PMID 28877994]; HYCC1 (IntAct) [PMID 28877994]; IARS1 (IntAct) [PMID 28877994]; IDH1 (IntAct) [PMID 28877994]; IER3 (IntAct/BioGRID) [PMID 32296183]; IGF2BP1 (IntAct) [PMID 28877994]; IGF2BP2 (IntAct) [PMID 28877994]; IGF2BP3 (IntAct) [PMID 28877994]; IGFBP6 (IntAct/BioGRID) [PMID 32296183]; IGL (BioGRID) [PMID 25416956]; IGLC1 (BioGRID) [PMID 16189514, 25416956].
SGTA interacts with IKBKE (IntAct) [PMID 17353931]; IL6ST (IntAct/BioGRID) [PMID 32296183]; ILF2 (IntAct) [PMID 28877994]; IMMP1L (IntAct/BioGRID) [PMID 31617661]; INPP5A (IntAct) [PMID 28877994]; IQGAP1 (IntAct) [PMID 28877994]; IRF3 (IntAct/BioGRID) [PMID 21988832]; IRF5 (IntAct/BioGRID) [PMID 21988832]; IRS4 (IntAct) [PMID 25036637]; ITM2B (IntAct) [PMID 28877994]; ITPRIPL1 (IntAct/BioGRID) [PMID 21516116, 25416956, 32296183]; JUP (IntAct) [PMID 28877994]; KASH5 (IntAct/BioGRID) [PMID 25416956, 27107012, 32296183]; KCNA1 (IntAct/BioGRID) [PMID 32296183]; KCNA10 (IntAct/BioGRID) [PMID 32296183]; KCNE5 (IntAct/BioGRID) [PMID 32296183]; KCNK3 (IntAct) [PMID 36012204]; KCTD3 (IntAct) [PMID 28877994]; KHDRBS1 (IntAct) [PMID 28877994]; KHSRP (IntAct) [PMID 28877994]; KIF5B (IntAct) [PMID 28877994]; KIN (IntAct) [PMID 28877994]; KLHL38 (IntAct) [PMID 25036637]; KPNA1 (IntAct) [PMID 28877994]; KPNA3 (IntAct) [PMID 28877994].
SGTA interacts with KPNB1 (IntAct) [PMID 28877994]; KRT6A (IntAct/BioGRID) [PMID 25416956]; KTN1 (IntAct/BioGRID) [PMID 25416956, 32296183]; KYNU (BioGRID) [PMID 22939629]; LACTB (IntAct) [PMID 28877994]; LAD1 (IntAct) [PMID 28877994]; LAIR2 (IntAct/BioGRID) [PMID 25416956, 32296183]; LARP1 (IntAct) [PMID 28877994]; LASP1 (IntAct) [PMID 28877994]; LAT (IntAct/BioGRID) [PMID 25416956, 32296183]; LCN2 (IntAct/BioGRID) [PMID 32296183]; LDHA (IntAct) [PMID 28877994]; LDHB (IntAct) [PMID 28877994]; LDLRAD4 (IntAct/BioGRID) [PMID 32296183]; LGALS8 (IntAct) [PMID 28877994]; LIMA1 (IntAct) [PMID 28877994]; LIMCH1 (IntAct) [PMID 28877994]; LMBR1L (BioGRID) [PMID 31073040]; LMNA (IntAct) [PMID 28877994]; LMNB1 (IntAct) [PMID 28877994]; LMO7 (IntAct) [PMID 28877994]; LRPAP1 (IntAct) [PMID 28877994]; LRPPRC (IntAct) [PMID 28877994]; LRRC59 (IntAct) [PMID 28877994]; LSM11 (IntAct) [PMID 28877994].
SGTA interacts with LSM14A (IntAct) [PMID 28877994]; LSM4 (BioGRID) [PMID 22939629]; LSM7 (BioGRID) [PMID 26344197]; LSMEM2 (IntAct/BioGRID) [PMID 32296183]; LUZP1 (IntAct) [PMID 28877994]; MAGEA11 (BioGRID) [PMID 32296183]; MALSU1 (IntAct) [PMID 28877994]; MAP4 (IntAct) [PMID 28877994]; MAP7D2 (IntAct) [PMID 28877994]; MAPK1 (IntAct) [PMID 28877994]; MAPK14 (IntAct) [PMID 28877994]; MAPK6 (IntAct/BioGRID) [PMID 26972000]; MAPT (IntAct) [PMID 35063084]; MARCKS (IntAct) [PMID 28877994]; MARCKSL1 (IntAct) [PMID 28877994]; MATR3 (IntAct) [PMID 28877994]; MAVS (BioGRID) [PMID 35543156]; MAX (BIND) [PMID 12808131]; MCFD2 (BioGRID) [PMID 26344197]; MCM3 (IntAct) [PMID 28877994]; MCM5 (IntAct) [PMID 28877994]; MDH1 (IntAct) [PMID 28877994]; MDH2 (IntAct) [PMID 28877994]; MED4 (IntAct) [PMID 28877994]; MFGE8 (IntAct) [PMID 28877994].
SGTA interacts with MICALL1 (IntAct) [PMID 28877994]; MISP (IntAct) [PMID 28877994]; MOCOS (IntAct) [PMID 28877994]; MOS (IntAct) [PMID 25036637]; MOV10 (IntAct) [PMID 28877994]; MPRIP (IntAct) [PMID 28877994]; MRAP2 (IntAct/BioGRID) [PMID 32296183]; MS4A3 (IntAct/BioGRID) [PMID 32296183]; MSI2 (IntAct) [PMID 28877994]; MSMB (IntAct/BioGRID) [PMID 25416956]; MSTN (BIND/HPRD) [PMID 14623262]; MTUS1 (IntAct) [PMID 28877994]; MTUS2 (IntAct) [PMID 28877994]; MVP (IntAct) [PMID 28877994]; MYDGF (IntAct/BioGRID) [PMID 25416956, 32296183]; MYH9 (IntAct) [PMID 28877994]; MYL12B (IntAct) [PMID 28877994]; MYL6 (IntAct) [PMID 28877994]; MYO18A (IntAct) [PMID 28877994]; MYO1B (IntAct) [PMID 28877994]; MYO1D (IntAct) [PMID 28877994]; MYO6 (IntAct) [PMID 28877994]; MYOC (IntAct/BioGRID) [PMID 32296183]; MYOF (IntAct) [PMID 28877994]; NACA (IntAct) [PMID 28877994].
SGTA interacts with NAGK (IntAct) [PMID 28877994]; NAP1L1 (IntAct) [PMID 28877994]; NAPA (IntAct) [PMID 28877994]; NAPG (IntAct) [PMID 28877994]; NAXD (IntAct/BioGRID) [PMID 21516116, 25416956, 32296183]; NCBP1 (IntAct) [PMID 28877994]; NCL (IntAct) [PMID 28877994]; NDE1 (IntAct) [PMID 28877994]; NDUFS2 (IntAct) [PMID 28877994]; NECAP1 (IntAct) [PMID 28877994]; NHERF2 (IntAct) [PMID 28877994]; NLRP12 (IntAct) [PMID 25036637]; NME3 (IntAct/BioGRID/HPRD) [PMID 16189514, 25416956, 32296183]; NMRAL1 (BioGRID) [PMID 31796584]; NPM1 (IntAct) [PMID 28877994]; NPVF (IntAct/BioGRID) [PMID 32296183]; NR3C1 (BioGRID) [PMID 24753260]; NRP1 (BioGRID) [PMID 34709727]; NRSN2 (IntAct/BioGRID) [PMID 32296183]; NSF (IntAct) [PMID 28877994]; NUDC (IntAct) [PMID 28877994]; NUFIP2 (IntAct) [PMID 28877994]; NUMB (IntAct) [PMID 28877994]; NUP50 (BioGRID) [PMID 35543156]; NWD1 (IntAct) [PMID 28877994].
SGTA interacts with NXF1 (BioGRID) [PMID 21988832]; OAS1 (IntAct) [PMID 28877994]; OAT (IntAct) [PMID 28877994]; OCLN (IntAct) [PMID 28877994]; OCRL (IntAct) [PMID 28877994]; OGT (IntAct) [PMID 28877994]; OLA1 (IntAct) [PMID 28877994]; OPTN (BioGRID) [PMID 31723608]; OSBPL8 (IntAct) [PMID 28877994]; OTUB1 (IntAct) [PMID 26752685]; P4HB (IntAct) [PMID 28877994]; PA2G4 (IntAct) [PMID 28877994]; PABPC1 (IntAct/BioGRID) [PMID 22863883, 28877994]; PACSIN2 (IntAct) [PMID 28877994]; PAGE3 (IntAct/BioGRID) [PMID 32296183]; PAICS (IntAct) [PMID 28877994]; PALM (IntAct) [PMID 28877994]; PALM2AKAP2 (IntAct) [PMID 28877994]; PALM3 (IntAct) [PMID 28877994]; PALS1 (IntAct) [PMID 28877994]; PATL1 (IntAct) [PMID 28877994]; PAWR (IntAct) [PMID 28877994]; PBXIP1 (IntAct/BioGRID) [PMID 25416956, 28877994, 31515488]; PCBP1 (IntAct) [PMID 28877994]; PCBP2 (IntAct) [PMID 28877994].
SGTA interacts with PCDHA4 (IntAct/BioGRID) [PMID 25416956]; PCDHGA4 (IntAct/BioGRID) [PMID 32296183]; PCNA (IntAct/BioGRID) [PMID 22863883, 28877994]; PCYT1A (IntAct) [PMID 28877994]; PDCD10 (BioGRID) [PMID 22863883]; PDHA1 (IntAct) [PMID 28877994]; PDLIM1 (IntAct) [PMID 28877994]; PDLIM2 (IntAct) [PMID 28877994]; PFAS (BioGRID) [PMID 22939629]; PFN2 (IntAct/BioGRID/HPRD) [PMID 16169070]; PGD (IntAct) [PMID 28877994]; PGK1 (IntAct) [PMID 28877994]; PGLYRP2 (IntAct/BioGRID) [PMID 32296183]; PGR (BioGRID) [PMID 24753260]; PHB2 (IntAct) [PMID 28877994]; PHGDH (IntAct) [PMID 28877994]; PHKA1 (BioGRID) [PMID 22939629]; PIAS1 (BioGRID) [PMID 21988832]; PICALM (IntAct) [PMID 28877994]; PIK3C2A (IntAct) [PMID 28877994]; PLAAT4 (IntAct/BioGRID) [PMID 25416956, 31515488]; PLBD1 (IntAct) [PMID 28877994]; PLEKHA7 (IntAct) [PMID 28877994]; PLEKHG3 (IntAct) [PMID 28877994]; PLIN3 (IntAct) [PMID 28877994].
SGTA interacts with PLS1 (IntAct) [PMID 28877994]; PLS3 (IntAct) [PMID 28877994]; PMEPA1 (IntAct/BioGRID) [PMID 32296183]; PNN (IntAct) [PMID 28877994]; POLDIP2 (IntAct) [PMID 28877994]; PON2 (IntAct) [PMID 28877994]; POTEE (IntAct) [PMID 28877994]; PPA1 (IntAct) [PMID 28877994]; PPIB (IntAct/BioGRID) [PMID 25416956, 32296183]; PPIC (IntAct/BioGRID) [PMID 25416956, 32296183]; PPL (IntAct) [PMID 28877994]; PPM1A (BioGRID) [PMID 35543156]; PPME1 (IntAct) [PMID 28877994]; PPP1CA (IntAct) [PMID 28877994]; PPP1CB (IntAct) [PMID 28877994]; PPP1R12A (IntAct) [PMID 28877994]; PPP1R3C (IntAct/BioGRID) [PMID 21900206]; PPP1R9B (IntAct) [PMID 28877994]; PPP2CB (IntAct) [PMID 28877994]; PPP2R1A (IntAct) [PMID 28877994]; PRAP1 (IntAct/BioGRID) [PMID 25416956, 32296183]; PRB4 (BioGRID) [PMID 32296183]; PRKACA (IntAct) [PMID 28877994]; PRKAG1 (IntAct) [PMID 28877994]; PRMT1 (IntAct) [PMID 28877994].
SGTA interacts with PRMT5 (IntAct) [PMID 28877994]; PRNP (IntAct/BioGRID) [PMID 29791485]; PROCR (IntAct) [PMID 28877994]; PRPS2 (IntAct) [PMID 25036637]; PRPSAP2 (IntAct) [PMID 28877994]; PRRG2 (BioGRID) [PMID 32296183]; PRSS8 (IntAct) [PMID 28877994]; PSMB2 (BioGRID) [PMID 32723828]; PSMC5 (IntAct) [PMID 28877994]; PSMC6 (IntAct) [PMID 28877994]; PSMD11 (IntAct) [PMID 28877994]; PSMD12 (BioGRID) [PMID 26344197]; PSMD13 (IntAct) [PMID 28877994]; PSMD14 (BioGRID) [PMID 26169395, 35530310]; PSMD2 (IntAct) [PMID 25036637]; PSMD6 (IntAct) [PMID 28877994]; PSMD7 (IntAct) [PMID 28877994]; PSORS1C2 (IntAct/BioGRID) [PMID 32296183]; PTBP1 (IntAct) [PMID 28877994]; PTN (IntAct/BioGRID/HPRD) [PMID 16169070, 21988832]; PURA (IntAct) [PMID 28877994]; PYY (BioGRID) [PMID 32296183]; QARS1 (IntAct) [PMID 28877994]; QPRT (IntAct) [PMID 28877994]; RAE1 (IntAct) [PMID 28877994].
SGTA interacts with RAI14 (IntAct) [PMID 28877994]; RALBP1 (IntAct) [PMID 28877994]; RALY (IntAct) [PMID 28877994]; RARS1 (IntAct) [PMID 28877994]; RBBP5 (IntAct) [PMID 28877994]; RBM27 (BioGRID) [PMID 35543156]; RBM4 (IntAct) [PMID 28877994]; RCN1 (IntAct/BioGRID) [PMID 28877994, 32296183]; RDX (IntAct) [PMID 28877994]; REC8 (IntAct) [PMID 25036637]; REPS1 (IntAct) [PMID 28877994]; RFC4 (IntAct) [PMID 28877994]; RMND5A (BioGRID) [PMID 29911972]; RNASE10 (IntAct/BioGRID) [PMID 32296183]; RNF144A (IntAct/BioGRID) [PMID 32296183]; RNF144B (BioGRID) [PMID 32296183]; RNF170 (IntAct/BioGRID) [PMID 32296183]; RNF185 (BioGRID) [PMID 17558393]; RNF43 (BioGRID) [PMID 35676246]; RNH1 (IntAct) [PMID 28877994]; RP2 (IntAct) [PMID 28877994]; RPL29 (BioGRID) [PMID 35543156]; RPL4 (IntAct) [PMID 28877994]; RPL5 (IntAct) [PMID 28877994]; RPL6 (IntAct) [PMID 28877994].
SGTA interacts with RPLP0 (IntAct) [PMID 28877994]; RPN1 (IntAct/BioGRID) [PMID 25416956, 28877994, 31515488, 32296183]; RPN2 (BioGRID) [PMID 36168628]; RPRD1B (IntAct) [PMID 28877994]; RPSA (IntAct) [PMID 28877994]; RRBP1 (IntAct) [PMID 28877994]; RSPRY1 (IntAct) [PMID 28877994]; RTF2 (IntAct) [PMID 28877994]; SAFB (IntAct) [PMID 28877994]; SCFD1 (BioGRID) [PMID 35543156]; SDC4 (IntAct/BioGRID) [PMID 25416956, 28877994, 32296183]; SDF2L1 (IntAct/BioGRID) [PMID 32296183]; SEC13 (IntAct) [PMID 28877994]; SEC23A (IntAct/BioGRID) [PMID 22939629, 28877994]; SEC23B (IntAct) [PMID 28877994]; SEC24C (IntAct) [PMID 28877994]; SEC61B (BioGRID) [PMID 20516149, 23533635]; SEH1L (IntAct) [PMID 28877994]; SEMA7A (IntAct) [PMID 28877994]; SEPHS1 (IntAct) [PMID 28877994]; SEPTIN2 (IntAct) [PMID 28877994]; SEPTIN7 (IntAct) [PMID 28877994]; SERP1 (BioGRID) [PMID 20516149]; SERPINB1 (IntAct) [PMID 28877994]; SERPINE1 (IntAct/BioGRID) [PMID 25416956, 32296183].
SGTA interacts with SERPINH1 (IntAct) [PMID 28877994]; SERPINI2 (IntAct/BioGRID) [PMID 32296183]; SET (IntAct) [PMID 28877994]; SETD1A (IntAct) [PMID 28877994]; SETDB1 (IntAct) [PMID 25036637]; SF1 (IntAct) [PMID 28877994]; SFPQ (IntAct) [PMID 28877994]; SGCA (IntAct/BioGRID) [PMID 21516116, 25416956, 25910212, 26871637, 32296183]; SGF29 (IntAct) [PMID 28877994]; SGTB (IntAct/BioGRID) [PMID 32296183]; SH3GL1 (IntAct) [PMID 28877994]; SH3KBP1 (IntAct) [PMID 28877994]; SHISA4 (IntAct/BioGRID) [PMID 32296183]; SHISA5 (IntAct/BioGRID) [PMID 32296183]; SHKBP1 (IntAct) [PMID 28877994]; SIM2 (IntAct) [PMID 25036637]; SIPA1L3 (IntAct) [PMID 28877994]; SLBP (IntAct) [PMID 28877994]; SLC2A1 (IntAct) [PMID 28877994]; SLC2A3 (IntAct) [PMID 28877994]; SLC3A2 (IntAct) [PMID 28877994]; SLPI (IntAct/BioGRID) [PMID 25416956, 32296183]; SMAGP (IntAct/BioGRID) [PMID 25416956]; SMC5 (BioGRID) [PMID 22939629]; SMCHD1 (BioGRID) [PMID 35543156].
SGTA interacts with SMIM14 (IntAct/BioGRID) [PMID 32296183]; SMIM5 (IntAct/BioGRID) [PMID 32296183]; SMN1 (IntAct) [PMID 28877994]; SMN2 (IntAct) [PMID 28877994]; SMPDL3B (IntAct) [PMID 28877994]; SMTN (IntAct) [PMID 28877994]; SNRNP70 (IntAct) [PMID 28877994]; SNW1 (IntAct) [PMID 28877994]; SNX9 (IntAct) [PMID 28877994]; SOD3 (IntAct/BioGRID) [PMID 25416956]; SORBS1 (IntAct) [PMID 28877994]; SORBS2 (IntAct) [PMID 28877994]; SORBS3 (IntAct) [PMID 28877994]; SORD (IntAct) [PMID 28877994]; SPAG9 (BioGRID) [PMID 33961781]; SPECC1 (IntAct) [PMID 28877994]; SPECC1L (IntAct) [PMID 28877994]; SPINK9 (IntAct/BioGRID) [PMID 32296183]; SPINT1 (IntAct) [PMID 28877994]; SPN (IntAct/BioGRID) [PMID 32296183]; SPP1 (IntAct/BioGRID/HPRD) [PMID 16189514, 21988832, 22779921, 25416956, 25910212]; SPPL2A (IntAct/BioGRID/HPRD) [PMID 16189514, 25416956, 32296183]; SPTAN1 (IntAct) [PMID 28877994]; SPTBN1 (IntAct) [PMID 28877994]; SQSTM1 (IntAct) [PMID 28877994].
SGTA interacts with SRC (IntAct) [PMID 28877994]; SRGN (IntAct/BioGRID/HPRD) [PMID 16189514, 25416956, 32296183]; SRL (IntAct/BioGRID) [PMID 32296183]; SRRM2 (IntAct) [PMID 28877994]; SRRT (IntAct) [PMID 28877994]; SSB (IntAct) [PMID 28877994]; SSR1 (IntAct) [PMID 28877994]; ST13 (BioGRID) [PMID 35543156]; STARD10 (IntAct) [PMID 28877994]; STIP1 (BioGRID) [PMID 35543156]; STMP1 (IntAct/BioGRID) [PMID 32296183]; STOML2 (IntAct) [PMID 28877994]; STON2 (IntAct) [PMID 28877994]; STRAP (IntAct) [PMID 25036637, 28877994]; STUB1 (IntAct) [PMID 28877994]; STX3 (IntAct) [PMID 28877994]; STX5 (BioGRID) [PMID 35543156]; SUGP1 (IntAct) [PMID 28877994]; SUGT1 (IntAct) [PMID 28877994]; SUOX (IntAct/BioGRID) [PMID 32296183]; SYNCRIP (IntAct) [PMID 28877994]; SYNJ1 (IntAct) [PMID 28877994]; SYNPO (IntAct) [PMID 28877994]; SYT11 (IntAct/BioGRID) [PMID 21516116, 25416956, 32296183]; SYT4 (IntAct/BioGRID/HPRD) [PMID 16189514, 25416956, 32296183].
SGTA interacts with TALDO1 (IntAct) [PMID 28877994]; TARDBP (IntAct) [PMID 28877994]; TBC1D2 (IntAct) [PMID 28877994]; TBC1D4 (IntAct) [PMID 28877994]; TBL1XR1 (IntAct) [PMID 28877994]; TBL2 (IntAct) [PMID 28877994]; TCEA1 (IntAct) [PMID 28877994]; TCOF1 (IntAct) [PMID 28877994]; TET3 (IntAct) [PMID 25036637]; TFDP3 (IntAct) [PMID 25036637]; TFF3 (IntAct/BioGRID) [PMID 25416956]; TFG (IntAct) [PMID 28877994]; TFRC (IntAct/BioGRID) [PMID 25416956, 28877994, 32296183]; TGFA (IntAct/BioGRID) [PMID 25416956, 32296183]; THG1L (IntAct) [PMID 28877994]; THOC6 (IntAct) [PMID 28877994]; TIAM1 (IntAct) [PMID 35914814]; TIMM50 (IntAct) [PMID 28877994]; TJP1 (IntAct) [PMID 28877994]; TJP2 (IntAct) [PMID 28877994]; TJP3 (IntAct) [PMID 28877994]; TMEM154 (IntAct/BioGRID) [PMID 32296183]; TMEM174 (IntAct/BioGRID) [PMID 21516116, 25416956, 32296183]; TMEM230 (IntAct/BioGRID) [PMID 32296183]; TMEM31 (IntAct/BioGRID) [PMID 25416956, 32296183].
SGTA interacts with TMEM43 (IntAct) [PMID 28877994]; TMEM98 (IntAct/BioGRID) [PMID 32296183]; TMOD1 (IntAct) [PMID 28877994]; TMOD3 (IntAct) [PMID 28877994]; TMPO (IntAct/HPRD) [PMID 2158125, 28877994]; TMPRSS11D (IntAct/BioGRID) [PMID 32296183]; TMUB2 (IntAct/BioGRID) [PMID 21516116, 25416956]; TNFRSF10C (IntAct/BioGRID) [PMID 32296183]; TNFRSF13B (IntAct/BioGRID) [PMID 25416956, 25910212, 32296183]; TNFRSF19 (IntAct/BioGRID) [PMID 32296183]; TNFRSF1A (BioGRID) [PMID 21988832]; TNFRSF21 (IntAct/BioGRID) [PMID 32296183]; TNFSF12 (IntAct/BioGRID) [PMID 32296183]; TNKS1BP1 (IntAct) [PMID 28877994]; TNRC6A (IntAct) [PMID 28877994]; TNRC6B (IntAct) [PMID 28877994]; TOM1 (IntAct) [PMID 28877994]; TOMM40 (IntAct) [PMID 28877994]; TPM1 (IntAct) [PMID 28877994]; TRIM25 (BioGRID) [PMID 29117863]; TRIM28 (IntAct) [PMID 28877994]; TRIM5 (IntAct/BioGRID) [PMID 32296183]; TRIM67 (BioGRID) [PMID 36215168]; TRIOBP (IntAct) [PMID 28877994]; TRIP13 (BioGRID) [PMID 22863883].
SGTA interacts with TRIP6 (BioGRID) [PMID 22863883]; TUBA1B (IntAct) [PMID 28877994]; TUFM (IntAct) [PMID 28877994]; TUSC2 (BioGRID) [PMID 33961781]; TWF1 (IntAct) [PMID 28877994]; TWF2 (IntAct) [PMID 28877994]; TWSG1 (IntAct/BioGRID) [PMID 25416956]; TXNDC12 (IntAct/BioGRID) [PMID 25416956]; U2AF2 (BioGRID) [PMID 35543156]; U2SURP (BioGRID) [PMID 35543156]; UACA (IntAct) [PMID 28877994]; UBB (IntAct) [PMID 28877994]; UBC (BioGRID) [PMID 16196087]; UBL4A (IntAct/BioGRID) [PMID 19615732, 23246001, 23533635, 25036637, 25415308, 32296183 and 1 more]; UBQLN2 (IntAct/BioGRID) [PMID 30442662, 32296183]; UBXN1 (IntAct/BioGRID) [PMID 28877994, 29685906]; UNC45A (IntAct) [PMID 28877994]; UPK3A (IntAct/BioGRID) [PMID 25416956]; USP14 (BioGRID) [PMID 35895711]; USP18 (IntAct) [PMID 25036637]; USP19 (IntAct) [PMID 25036637]; USP5 (IntAct/BioGRID) [PMID 28877994, 35895711]; USP7 (IntAct) [PMID 28877994]; USP9X (BioGRID) [PMID 35895711]; VCL (IntAct) [PMID 28877994].
SGTA interacts with VCP (IntAct) [PMID 28877994]; VIL1 (IntAct) [PMID 28877994]; VIP (IntAct/BioGRID) [PMID 25416956]; VPS13C (BioGRID) [PMID 35543156]; VPS26A (IntAct) [PMID 28877994]; VPS37B (IntAct) [PMID 28877994]; VTA1 (IntAct) [PMID 28877994]; WBP1L (IntAct/BioGRID) [PMID 25416956]; WDR1 (IntAct) [PMID 28877994]; WDR18 (IntAct) [PMID 28877994]; WDR5 (IntAct) [PMID 28877994]; WDR77 (IntAct) [PMID 28877994]; WDR82 (IntAct) [PMID 28877994]; WFDC12 (IntAct/BioGRID) [PMID 32296183]; WFDC13 (IntAct/BioGRID) [PMID 32296183]; WFDC5 (IntAct/BioGRID) [PMID 32296183]; WSB2 (IntAct) [PMID 25036637]; XRCC1 (IntAct) [PMID 28877994]; XRCC5 (IntAct) [PMID 28877994]; XRCC6 (IntAct) [PMID 28877994]; XRN1 (IntAct) [PMID 28877994]; XRN2 (IntAct) [PMID 28877994]; YAP1 (IntAct) [PMID 28877994]; YBX1 (IntAct) [PMID 28877994]; YES1 (IntAct) [PMID 28877994].
SGTA interacts with YWHAB (BioGRID) [PMID 22863883]; YWHAE (IntAct) [PMID 28877994]; ZBED1 (IntAct) [PMID 28877994]; ZBTB8B (IntAct/BioGRID) [PMID 32296183]; ZCCHC3 (IntAct) [PMID 28877994]; ZG16 (IntAct/BioGRID/HPRD) [PMID 16189514, 25416956, 32296183]; ZG16B (IntAct/BioGRID) [PMID 25416956, 32296183]; ZNF703 (IntAct) [PMID 28877994]; ZRANB1 (BioGRID) [PMID 35944360].